microRNA set: Dcp2
Species: Mus musculus
Database: miEAA, miRTarBase mature

microRNAs (15):
- mmu-miR-1192
- mmu-miR-129-1-3p
- mmu-miR-129-2-3p
- mmu-miR-290a-5p
- mmu-miR-292a-5p
- mmu-miR-3064-5p
- mmu-miR-3085-3p
- mmu-miR-3087-3p
- mmu-miR-3108-5p
- mmu-miR-342-3p
- mmu-miR-3470b
- mmu-miR-377-3p
- mmu-miR-380-3p
- mmu-miR-470-5p
- mmu-miR-495-3p
